Organism: Homo sapiens
Source: miEAA, GO Annotations indirect mature

microRNAs (193):
hsa-miR-6783-5p, hsa-miR-4738-3p, hsa-miR-4649-3p, hsa-miR-6718-5p, hsa-miR-6769a-5p, hsa-miR-4436a, hsa-miR-548as-3p, hsa-miR-3187-3p, hsa-miR-588, hsa-miR-1827, hsa-miR-4284, hsa-miR-887-5p, hsa-miR-146b-5p, hsa-miR-194-5p, hsa-miR-125b-5p, hsa-miR-6893-5p, hsa-miR-129-5p, hsa-miR-30a-5p, hsa-miR-6086, hsa-miR-92b-3p, hsa-miR-4483, hsa-miR-6779-5p, hsa-miR-7851-3p, hsa-miR-6766-5p, hsa-miR-6851-5p,
hsa-miR-1273h-5p, hsa-miR-411-3p, hsa-miR-4478, hsa-miR-4728-5p, hsa-miR-940, hsa-miR-6745, hsa-miR-5196-5p, hsa-miR-6756-5p, hsa-miR-1297, hsa-miR-4711-5p, hsa-miR-4701-5p, hsa-miR-6843-3p, hsa-miR-4310, hsa-miR-6848-3p, hsa-miR-5690, hsa-miR-485-5p, hsa-miR-3663-5p, hsa-miR-5581-3p, hsa-miR-3689b-3p, hsa-miR-5695, hsa-miR-7157-5p, hsa-miR-30c-2-3p, hsa-miR-764, hsa-miR-7977, hsa-miR-335-5p,
hsa-miR-182-5p, hsa-miR-660-5p, hsa-miR-6131, hsa-miR-1228-3p, hsa-miR-548s, hsa-miR-3157-5p, hsa-miR-5008-5p, hsa-miR-5011-5p, hsa-miR-7106-5p, hsa-miR-4763-3p, hsa-miR-6721-5p, hsa-miR-382-5p, hsa-miR-6499-3p, hsa-miR-30b-3p, hsa-miR-590-5p, hsa-miR-490-3p, hsa-miR-1911-5p, hsa-miR-2115-3p, hsa-miR-6768-3p, hsa-miR-548av-3p, hsa-miR-5697, hsa-miR-371a-5p, hsa-miR-377-5p, hsa-miR-5000-3p, hsa-miR-3678-3p,
hsa-miR-3668, hsa-miR-4778-3p, hsa-miR-4755-3p, hsa-miR-1185-1-3p, hsa-let-7f-2-3p, hsa-miR-616-5p, hsa-miR-4470, hsa-miR-548an, hsa-miR-4465, hsa-miR-6808-5p, hsa-miR-450a-1-3p, hsa-miR-484, hsa-miR-646, hsa-miR-4747-5p, hsa-miR-1273h-3p, hsa-miR-6792-3p, hsa-miR-3913-5p, hsa-miR-4659a-3p, hsa-miR-196a-5p, hsa-miR-8078, hsa-miR-1185-2-3p, hsa-miR-149-3p, hsa-miR-6785-5p, hsa-miR-4700-3p, hsa-miR-342-3p,
hsa-miR-6749-3p, hsa-miR-21-5p, hsa-miR-455-3p, hsa-miR-515-5p, hsa-miR-3614-5p, hsa-miR-495-5p, hsa-miR-33b-5p, hsa-miR-203b-5p, hsa-miR-3122, hsa-miR-4646-5p, hsa-miR-3174, hsa-miR-6813-3p, hsa-miR-6799-5p, hsa-miR-24-3p, hsa-miR-665, hsa-miR-4716-5p, hsa-miR-629-3p, hsa-miR-26a-5p, hsa-miR-1260a, hsa-miR-371b-5p, hsa-miR-32-5p, hsa-miR-1224-3p, hsa-miR-362-3p, hsa-miR-2114-5p, hsa-miR-6500-3p,
hsa-miR-372-5p, hsa-miR-4659b-3p, hsa-miR-5190, hsa-miR-6771-5p, hsa-miR-4276, hsa-miR-3924, hsa-miR-363-5p, hsa-miR-5681b, hsa-miR-4435, hsa-miR-3934-5p, hsa-miR-6769b-5p, hsa-miR-6516-5p, hsa-miR-519d-5p, hsa-miR-330-3p, hsa-miR-125a-3p, hsa-miR-3689c, hsa-miR-1293, hsa-miR-4460, hsa-miR-7160-5p, hsa-miR-4726-3p, hsa-miR-6513-5p, hsa-miR-2467-3p, hsa-let-7b-5p, hsa-miR-519e-5p, hsa-miR-6883-5p,
hsa-miR-6807-5p, hsa-miR-640, hsa-miR-6748-5p, hsa-miR-6722-3p, hsa-miR-7847-3p, hsa-miR-449c-5p, hsa-miR-26b-5p, hsa-miR-4691-3p, hsa-miR-124-3p, hsa-miR-6884-5p, hsa-miR-329-3p, hsa-miR-6875-3p, hsa-miR-660-3p, hsa-miR-212-5p, hsa-miR-5588-3p, hsa-miR-1260b, hsa-miR-4484, hsa-miR-4795-5p, hsa-miR-1468-3p, hsa-miR-33a-5p, hsa-miR-3929, hsa-miR-6746-5p, hsa-miR-92a-3p, hsa-miR-379-3p, hsa-miR-6842-3p,
hsa-miR-30c-1-3p, hsa-miR-1909-3p, hsa-miR-10a-5p, hsa-miR-6788-5p, hsa-miR-7852-3p, hsa-miR-373-3p, hsa-miR-34b-3p, hsa-miR-1207-5p, hsa-miR-3689a-3p, hsa-miR-6780a-5p, hsa-miR-1305, hsa-miR-373-5p, hsa-miR-3689d, hsa-miR-140-5p, hsa-miR-204-3p, hsa-miR-647, hsa-miR-4691-5p, hsa-miR-8485

microRNA set: ceramide 1-phosphate binding (GO:1902387)
